GO term: mitochondrion localization
Species: Macaca mulatta
Database: Gene Ontology annotations
Description: Any process in which a mitochondrion or mitochondria are transported to, and/or maintained in, a specific location within the cell.
Identifier: GO:0051646
Synonyms: establishment and maintenance of mitochondria localization; establishment and maintenance of mitochondrion localization; localization of mitochondria; localization of mitochondrion; mitochondria localization; mitochondrial localization
Parent terms: is a organelle localization
Child terms with annotated genes: mitochondrion distribution (9); establishment of mitochondrion localization (22); maintenance of mitochondrion location (1)
Aspect: biological process
Evidence codes: IBA biological aspect of ancestor; IEA electronic annotation

Genes annotated directly (2):
- MFN2 (mitofusin 2): involved in, IBA
- MFN1 (mitofusin 1): involved in, IBA; IEA

Genes annotated directly: involved in, IEA (7):
PLEC MUL1 ZBED3 BRAT1 PLIN5 LRRK2 HDAC6

Further genes annotated to more specific terms (28):
- ARMC1 (armadillo repeat containing 1)
- CLUH (clustered mitochondria homolog)
- KIF5B (kinesin family member 5B)
- NEFL (neurofilament light chain)
- ARMCX1 (armadillo repeat containing X-linked 1)
- ARMCX3 (armadillo repeat containing X-linked 3)
- ATP2A1 (ATPase sarcoplasmic/endoplasmic reticulum Ca2+ transporting 1)
- KIF5C (kinesin family member 5C)
- RHOT2 (ras homolog family member T2)
- EPCIP (exosomal polycystin 1 interacting protein)
- SYBU (syntabulin)
- MYO19 (myosin XIX)
- PKD1 (polycystin 1, transient receptor potential channel interacting)
- KIFC2 (kinesin family member C2)
- ARMCX2 (armadillo repeat containing X-linked 2)
- ACTR10 (actin related protein 10)
- DNM1L (dynamin 1 like)
- HSBP1 (heat shock factor binding protein 1)
- ARMC10 (armadillo repeat containing 10)
- NEFH (neurofilament heavy chain)
- MTM1 (myotubularin 1)
- RHOT1 (ras homolog family member T1)
- HIF1A (hypoxia inducible factor 1 subunit alpha)
- LOC703921 (protein ARMCX6)
- KIF5A (kinesin family member 5A)
- TRAK1 (trafficking kinesin protein 1)
- MARK1 (microtubule affinity regulating kinase 1)
- TRAK2 (trafficking kinesin protein 2)
